Organism: Homo sapiens
Source: miEAA, NPInter precursor

microRNAs (2):
- hsa-mir-137
- hsa-mir-32

microRNA set: NONHSAG055368
